GO term: norepinephrine metabolic process
Species: Xenopus tropicalis
Database: Gene Ontology annotations
Description: The chemical reactions and pathways involving norepinephrine, a hormone secreted by the adrenal medulla, and a neurotransmitter in the sympathetic peripheral nervous system and in some tracts in the central nervous system. It is also the demethylated biosynthetic precursor of epinephrine.
Identifier: GO:0042415
Synonyms: levarterenol metabolic process; levarterenol metabolism; noradrenaline metabolic process; noradrenaline metabolism; norepinephrine metabolism
Parent terms: is a catecholamine metabolic process
Child terms with annotated genes: norepinephrine biosynthetic process (3)
Aspect: biological process
Evidence codes: IBA biological aspect of ancestor

Genes annotated directly (1):
- rnf180 (ring finger protein 180): involved in, IBA

Further genes annotated to more specific terms (3):
- dbh (dopamine beta-hydroxylase (dopamine beta-monooxygenase))
- fbxw8 (F-box and WD repeat domain containing 8)
- th2 (tyrosine hydroxylase 2)
